Gene set: PMC8381897-IANN A 1966086 SM7865.docx-0-TET2 TET2
Species: Homo sapiens
Database: Enrichr library Rummagene transcription factors
Study: PMC8381897
Set type: gene sets mined from supplementary tables of open-access papers
Resource: https://rummagene.com/

Genes (13):
NSD2, TGFBR2, TIPARP, TNFAIP3, TP53, TSC1, TSC2, TYRO3, U2AF1, VEGFA, WT1, XPO1, XRCC2
